Set: cortex
Species: Homo sapiens
Database: Harmonizome dataset GeneRIF Biological Term Annotations
Description: Outermost layer of an organ[WP]. (Uber Anatomy Ontology, UBERON_0001851)
Set type: biological term
Association: gene-biological term associations from literature-supported statements describing functions of genes
Measurement: association by literature curation

Genes (631):
CALB1, SIRPA, BASP1, SMARCA2, CD14, CYP21A2, PDYN, ATP6V0D1, STUB1, TUBB2B, PRDX1, HSD11B2, SLC12A1, TLR4, SLC6A4, BSCL2, ALDH2, CTNNB1, ANK1, CALB2, TUBB4B, HTR1B, APOE, GOLM1, GATA6,
NHERF1, PGD, SLC8A1, SLCO3A1, NPBWR2, RELN, TGFB2, CTBP1, TRAPPC9, GRIA3, DROSHA, STXBP1, IL6, BSN, TPM2, CAMK2A, CXCR4, SPP1, MYO1D, PRKCA, RBM4, PYY, CASP6, STRN, FGF2,
GFAP, PRDX6, KRIT1, SH3GL2, HPSE, MDH1, PPP1R9B, PGK1, CCKBR, MAP6, ASPM, DAOA, CHP1, GRIN3A, ENO2, ADRA2A, GNAQ, KALRN, OPA1, TET1, CTSL, HSP90AA1, SMAD4, TPM3, HCAR2,
ACTB, ITGB1, CLU, OXCT1, SLC26A2, SLC1A2, SRSF6, CDK5R1, INSR, MAP1A, MDK, PPP1R1B, GRM2, PRKCZ, HSD3B1, RIGI, RTN4, YY1, PLA2G1B, KCNJ5, CCT3, SLC30A1, SLC17A7, FADS2, RNF123,
LANCL2, GABBR2, BDNF, DRD1, SNAP25, PANX1, SIRT5, SLC30A4, CDH1, DLG1, SCRN1, BMP7, GNAI3, NTNG2, MT2A, NTF3, CNTNAP2, HSD3B2, PDE11A, SIRT1, CPNE2, SLC6A1, SLCO4A1, GATA4, KCNQ2,
BCL2, NRGN, FEZ1, GPSM2, PRKCG, ANP32A, FKBP5, FN1, FAAH, SLC2A4, GBA1, DBH, DNM1, GABRB2, CHRM1, GABRA1, VCP, ALOX15B, CHRNA7, DRD4, MT-ND5, RAB7A, GGA3, PRUNE2, HNRNPU,
MAOA, MYC, MED1, FOSB, GABRA5, LMNB2, SLC30A7, CHRM2, AKAP5, CACNA1C, TH, TCP1, ADNP2, PREP, PEG3, ERBB4, PANX2, PTK2, PRKCB, EGFR, CACNG3, GNB1, PTGES, SST, GLUD1,
TMED10, GSTA1, PTK2B, CD34, NUP50-DT, S100A13, NOTCH4, REST, DNAJC6, CCL2, GABPA, CKB, SLC12A5, CTBP2, SIRPB1, VDAC1, PPT1, SCN3B, APP, PHLDB2, MARCKS, AURKB, SIGMAR1, CLCN5, BACE1,
PURA, ATP6V1A, CHRNA3, SLC8A2, ATP6V1B2, DCDC2, PLA2G6, DENND2B, RTN4R, ARG2, PCDH11X, APC, ATP13A2, ABCC2, CNR1, ZNF804A, RLBP1, BACH1, CAPN1, SLCO1A2, ACTG1, YWHAZ, ADAM12, IL1R1, SNCA,
PHLDB1, HTR6, NFKB1, HSPD1, NTRK3, APOBEC3C, TPM4, PRKACB, HRH3, SLC30A10, CNP, ASAH1, PCSK1, SLC30A5, PLCB1, ESR1, SIRT3, GABBR1, DAPK1, GSPT1, SRR, LEP, LRRK1, GDI1, HSPA1A,
HMOX1, GSK3B, FTH1, TAGLN3, DPYSL2, SLC6A3, NES, TMSB15A, CYP19A1, FTL, SLC16A7, CCND2, CHRNA4, KRT31, KRTAP1-1, ADAM10, PLCD3, SLC12A2, GRN, LAMA1, SLC1A3, SCNN1D, PLAUR, GNG2, UBE2N,
INA, HTR4, CSNK2A1, NR4A1, RAB5A, ECT2, PHACTR3, PSEN1, PRC1, GRM1, TLR2, DLGAP2, PPARGC1A, DHCR24, RAB3D, PPARA, TNFSF10, RHOA, SLC30A6, FABP7, VGF, ADGRG1, PEBP1, STX1A, KIF21A,
SPTAN1, DDAH1, BCL11B, MYH9, CC2D1A, HNRNPK, SORT1, NUMA1, CRHR1, FEZF2, HP1BP3, CYP17A1, TNF, SLCO1C1, BUB1B, KMT2A, GAD1, ATP5PD, CXCL8, HSP90B1, LGR5, S100A4, LTF, FARSA, NGF,
ACE, GDF3, MAPT, ALAS1, AMD1, CACNG2, GABRG2, NRG1, RGS10, DES, CHAT, EPB41L1, HSPA8, SLC4A10, SLC17A6, SOD2, SEPTIN4, CDC42EP3, SLC7A8, DRD3, PCNA, THBS2, COL18A1, DBN1, CA3,
HNRNPA2B1, CCK, KIR3DL2, TKT, MYL12B, PHB1, NRDC, ACADVL, HTR2A, GABRA3, DRD2, RAPGEF1, NR5A1, PLEC, RTTN, DNMT3B, CREB1, FMR1, RNH1, PTGS1, CYP11A1, PARK7, POMC, MACROH2A1, LGI1,
ATP5F1A, PFKM, ATXN2, AK1, DAB1, FXYD1, MBP, CLASP1, GRM5, SLC16A10, GDNF, PTPN5, HTR2C, ARHGDIA, TUBA1B, YWHAB, NR3C1, TUBB2A, ADORA2A, PRRT2, ERBB3, FBXO31, PKP4, CPLX2, NSFL1C,
KIF20A, EIF2AK1, CADM3, SORL1, SLC16A2, RNF31, GNB2, SRGAP1, LMO4, HK1, CDK1, ADORA1, CPLX1, CBL, SERPINA3, EFHD2, SFN, SNCG, SORBS1, HIF1A, GAPDH, FYN, DDR1, HTT, PVALB,
GRIN2A, HCRT, TP63, HARS2, HRAS, GRIN2B, PON2, MIR30A, NPBWR1, OAZ1, THBS4, MYBPC1, SLC6A2, ICAM1, EOMES, EPB41L3, SLC7A5, NOTCH1, SYP, CAMK2B, HSD11B1, SLC25A12, NONO, BIRC5, RTN3,
NF1, AKT1, ATCAY, WDR1, DEAF1, PRDX3, AHSG, SLC32A1, ADH5, TSC2, ALDOC, HYAL2, MARCKSP1, DCX, PRKACA, DCHS2, XK, TNFRSF1A, ESR2, ACAN, DTNBP1, NTRK2, APEX2, HSPA5, ITPKB,
TBCB, PCSK2, ALCAM, VEGFA, VAPB, VIM, MME, LIN7A, APOBEC3A, NOTCH3, KIAA0513, DISC1, UQCRC1, GABRB3, ANXA4, ROBO1, SSTR1, FUBP1, NEFM, CAMK4, MT-ND1, TRIM3, AGER, DLG4, RGS4,
GSN, GRIK1, CR1, ARC, SRSF7, DLGAP5, PRKCE, SOD1, TPH2, SPAST, GRM3, ERMN, HOMER1, EGF, ALDOA, GJA1, NPTX2, PINK1, PRKN, GAD2, PON1, ACO2, HTR2A-AS1, CLASP2, ADNP,
TPPP3, LOC643387, LSAMP, HRH4, CYP11B2, RAC1, HCRTR2, NCAM1, NOS3, IL1B, YWHAG, FGD1, NRG3, CRYAB, DYNC1H1, NDUFV2, DRD5, GABRA2, APEX1, DGCR8, GABRB1, KLF11, LRG1, MYRIP, SLC3A2,
SQSTM1, CDH2, FOXP2, TACR1, FKBP4, CTNND2, SLC22A6, HGF, TRNP1, MVP, NUCKS1, TP73, CHRNB2, MIR17, S100A5, PRDX2, PRKAR1A, SLC2A13, SLC8A3, MAP2, TRPC3, ANXA3, KYAT3, CCN2, HNRNPA0,
STAR, PSEN2, CACNG4, CAV1, GHRH, CRYM, CYP3A5, PCMT1, NCS1, PPIA, NR4A2, TTC9C, NOS1, ZBTB20, ASIC1, HTR1A, FGFR2, MRE11, BMP2, PAK1, PEX5L, DYRK1A, APOD, TF, CFL1,
TMEM18, TPM1, LRRK2, ABCG2, L1CAM, SLC30A3, HTRA2, MTOR, GRIN1, COMT, HINT1, SPRY2, SRPX2, ABCB1, INS, ADIPOQ, NEUROD2, B2M, NEFL, OAZ2, HDC, BID, NOTCH2, MOG, TARDBP,
L1RE1, UCHL1, PCDH11Y, NPY, ATRX, CNR2
